Organism: Homo sapiens
Source: Harmonizome
Statements describing functions of genes distilled from biomedical publications

hlaa11: HLA-A, HLA-B, HLA-DRB1, KIR2DS2
hlaa68: HLA-A, HLA-B, HLA-DRB1
hil18: IFNG, IL18, IL2
hlaa1101: HLA-A, HLA-B
stat5adriven: MYB, STAT5A
hyal12: HAS1, HAS2, HAS3, HYAL1, HYAL2
hmre11: MLH1, MRE11
hlaa30: HLA-A, HLA-B, HLA-C, HLA-DRB1
plin4: MIR522, PLIN1, PLIN4
  perilipin 4. Members of the perilipin family, such as PLIN4, coat intracellular lipid storage droplets (Wolins et al., 2003 [PubMed 12840023]).[supplied by OMIM, Feb 2010] (NCBI Entrez Gene Database, 729359)
hlaa239: HLA-A, HLA-DQB1
southeuropean: GSTM1, GSTP1, GSTT1
humanairway: PLD1, PRKCD, SRC
hlaa3303: CYP2B6, HLA-A
vanadyl: MAPK1, MAPK3, PIK3CG
diosmetin: CYP1A1, CYP1B1, CYP2C8
  A monomethoxyflavone that is the 4'-methyl ether derivative of luteolin. (Chemical Entities of Biological Interest Ontology, CHEBI_4630)
dexi: CLEC16A, DEXI, SOCS1
  Dexi homolog (mouse).  (NCBI Entrez Gene Database, 28955)
hili: L1RE1, PIWIL2, TGFBR1, TGFBR2
hlaa3301: HLA-A, HLA-B, HLA-DRB1
triterpene: CTNNB1, MAPK8, NFKB1, PPARG, TNFSF10, TP53
  A C30 terpene. (Chemical Entities of Biological Interest Ontology, CHEBI_35191)
hoil1l: RIGI, NFKB1, RBCK1, TRIM25
mumoll: MTHFR, MTR, TPMT
hlaa2402: BCL2A1, CCR5, CD8A, HLA-A, HLA-B, KIR3DL1
maoal: DRD4, MAOA, SLC6A4
ochratoxin: COL1A1, LONP1, RAD51, TNF, CCN4
fucosterol: COL1A1, MMP1
  A 3beta-sterol consisting of stigmastan-3beta-ol with double bonds at positions 5 and 24(28). (Chemical Entities of Biological Interest Ontology, CHEBI_27865)
tocotrienols: CYP4F2, NFKB1
mel1: PRDM16, SKI
rifampin: CYP2B6, NR1I2, SLCO1B1, SLCO1B3
phonation: IL1B, MMP1, MMP9
fdump: TOP1, TYMS

Collection: GeneRIF Biological Term Annotations
